Gene set: Lowe oculocerebrorenal syndrome
Species: Homo sapiens
Database: Enrichr library Rare Diseases GeneRIF ARCHS4 Predictions
Set type: genes associated with a disease
Resource: https://www.ncbi.nlm.nih.gov/gene/about-generif

Genes (200):
ABTB1, ACTR2, ADAM8, ADGRE5, AKT1, ALOX5, ANXA11, AP5B1, APH1A, APOBR, AQP9, ARAP1, ARHGAP27, ARHGAP30, ARHGEF11, ARHGEF18, ARHGEF2, ARRB2, BLTP2, C5AR1, CAPZB, CCR1, CD300LB, CD68, CEACAM3,
CEBPB, CHPF2, CHST11, CHST15, COTL1, CPPED1, CSF2RB, CSK, CTDSP1, CTSS, CTSZ, CYBA, CYBB, CYTH4, DNM2, DOK3, DYSF, EFHD2, EHBP1L1, ELF4, EMILIN2, EVI2B, FBRS, FERMT3, FGR,
FLII, FMNL1, FPR1, FURIN, GAA, GAK, GMIP, GNAI2, GNB2, GNS, GPSM3, GRK2, GRK6, GRN, HCK, HCLS1, HK3, HLA-A, HLA-B, IFNGR2, IL13RA1, IL17RA, IL6R, ISY1-RAB43, ITGAM,
ITGAX, KHNYN, LAMP1, LAPTM5, LASP1, LCP1, LGALS9, LILRB2, LILRB3, LITAF, LRP10, LRRC25, LSP1, LYN, MAN2B1, MAP3K3, MAPKAPK2, MCL1, MGAT1, MPEG1, MSN, MYH9, MYO1F, MYO9B, NADK,
NBEAL2, NCF1, NCF1B, NCF1C, NCF2, NCF4, NFAM1, NLRC4, NOD2, NOTCH2, NPL, OGFR, OSCAR, P2RY13, PACS1, PACSIN2, PBX2, PHC2, PICALM, PIK3R5, PILRA, PLCB2, PLEKHO2, PNPLA6, PPM1M,
PPP1R18, PPP1R9B, PPP6R1, PRKCD, PSAP, PTAFR, PTPN6, PTPRJ, PXN, RAB5C, RAPGEF1, RARA, RELT, RHOG, RIN3, RPS6KA1, RXRA, SBNO2, SEPTIN9, SH3BP1, SH3BP5L, SHKBP1, SIGLEC5, SIGLEC9, SIRPA,
SIRPB1, SIRPB2, SLC15A3, SLC16A3, SLC6A6, SMAP2, SPI1, STAT6, STK40, STX11, STXBP2, SUPT6H, SZRD1, TAGLN2, TBC1D2B, TCIRG1, TFE3, TFEB, TGFB1, TGOLN2, THEMIS2, TLN1, TLR2, TLR4, TLR8,
TMBIM1, TMEM127, TNFRSF10C, TNFRSF1A, TNFRSF1B, TNIP1, TPD52L2, TRAPPC10, TRAPPC14, TRIM25, TYK2, UNC93B1, UPF1, VASP, VSIR, WAS, WDR1, WDR81, WIPF1, XPO6, ZDHHC18, ZDHHC5, ZDHHC7, ZNF710, ZYX
